Transcription factor: Nipbl (NIPBL cohesin loading factor)
Species: Mus musculus
Database: TransmiR v3, ChIP-seq

Level 1: binding at a predicted promoter (174):
mmu-mir-6981, mmu-mir-291a, mmu-mir-1956, mmu-mir-125a, mmu-mir-6944, mmu-mir-7220, mmu-mir-5615-1, mmu-mir-144, mmu-mir-7047, mmu-mir-291b, mmu-mir-195a, mmu-mir-6980, mmu-mir-20a, mmu-mir-3083b, mmu-mir-92a-1, mmu-mir-6995, mmu-mir-6397, mmu-mir-338, mmu-mir-8100, mmu-mir-762, mmu-mir-451a, mmu-mir-713, mmu-mir-3100, mmu-mir-383, mmu-mir-497a,
mmu-mir-1901, mmu-mir-187, mmu-mir-7678, mmu-let-7k, mmu-mir-132, mmu-mir-8096, mmu-mir-674, mmu-mir-3095, mmu-mir-293, mmu-mir-8109, mmu-mir-135a-1, mmu-mir-5627, mmu-mir-1983, mmu-mir-7055, mmu-mir-1191b, mmu-mir-12187, mmu-mir-12202, mmu-mir-6367, mmu-mir-12205, mmu-mir-6394, mmu-mir-8099-1, mmu-mir-7040, mmu-mir-6339, mmu-mir-5620, mmu-mir-6927,
mmu-mir-6982, mmu-mir-6409, mmu-mir-5104b, mmu-mir-5124a, mmu-mir-12193, mmu-mir-12206, mmu-mir-6347, mmu-mir-690, mmu-mir-1970b, mmu-mir-718, mmu-mir-292b, mmu-mir-138-2, mmu-mir-21c, mmu-mir-218-1, mmu-mir-3089, mmu-mir-695, mmu-mir-3063, mmu-mir-6388, mmu-mir-5135, mmu-mir-6974, mmu-mir-7653, mmu-mir-484, mmu-mir-7243, mmu-mir-7085, mmu-mir-7000,
mmu-mir-1941, mmu-mir-7226, mmu-mir-12192, mmu-mir-219a-1, mmu-mir-8090, mmu-mir-6903, mmu-mir-7233, mmu-mir-8110, mmu-mir-6386, mmu-mir-1896, mmu-mir-142b, mmu-mir-17, mmu-mir-9b-2, mmu-mir-6236, mmu-mir-6372, mmu-mir-8113, mmu-mir-486a, mmu-mir-92b, mmu-mir-12188, mmu-mir-3473c, mmu-mir-101c, mmu-mir-1271, mmu-mir-5136, mmu-mir-7091, mmu-mir-688,
mmu-mir-1932, mmu-mir-9-2, mmu-mir-125b-1, mmu-mir-6546, mmu-mir-24-2, mmu-mir-294, mmu-mir-6991, mmu-mir-7094-2, mmu-mir-12197, mmu-mir-7011, mmu-mir-12201, mmu-mir-3968, mmu-mir-6957, mmu-mir-497b, mmu-mir-6405, mmu-mir-3074-2, mmu-mir-3059, mmu-mir-12185, mmu-mir-27a, mmu-mir-126a, mmu-mir-7094-1, mmu-mir-708, mmu-mir-8105, mmu-mir-1970c, mmu-mir-1900,
mmu-mir-130c, mmu-mir-19b-1, mmu-mir-295, mmu-mir-18a, mmu-mir-212, mmu-mir-6361, mmu-mir-1962, mmu-mir-290a, mmu-mir-12194, mmu-mir-3086, mmu-mir-200c, mmu-mir-292a, mmu-mir-7216, mmu-mir-12196, mmu-mir-1946b, mmu-mir-3057, mmu-mir-12191, mmu-mir-290b, mmu-mir-1945, mmu-mir-7671, mmu-mir-8091, mmu-mir-8120, mmu-mir-9718, mmu-mir-5615-2, mmu-mir-615,
mmu-mir-12178, mmu-mir-3079, mmu-mir-5129, mmu-mir-10a, mmu-mir-5119, mmu-mir-3967, mmu-mir-8111, mmu-mir-99b, mmu-let-7e, mmu-mir-7088, mmu-mir-141, mmu-mir-7005, mmu-mir-12180, mmu-mir-344f, mmu-mir-7681, mmu-mir-6369, mmu-mir-12186, mmu-mir-218-2, mmu-mir-6376, mmu-mir-19a, mmu-mir-7688, mmu-mir-23a, mmu-mir-7685, mmu-mir-7b

Level 2: binding at a promoter supported by high-throughput data (484):
mmu-let-7a-1, mmu-let-7a-2, mmu-let-7d, mmu-let-7f-1, mmu-let-7f-2, mmu-let-7g, mmu-let-7i, mmu-mir-100, mmu-mir-101a, mmu-mir-101b, mmu-mir-103-1, mmu-mir-103-2, mmu-mir-106b, mmu-mir-107, mmu-mir-1190, mmu-mir-1191a, mmu-mir-1192, mmu-mir-1198, mmu-mir-1249, mmu-mir-128-1, mmu-mir-128-2, mmu-mir-1291, mmu-mir-1306, mmu-mir-130b, mmu-mir-139,
mmu-mir-140, mmu-mir-142a, mmu-mir-146a, mmu-mir-146b, mmu-mir-147, mmu-mir-148a, mmu-mir-148b, mmu-mir-151, mmu-mir-153, mmu-mir-155, mmu-mir-15a, mmu-mir-15b, mmu-mir-16-1, mmu-mir-16-2, mmu-mir-1668, mmu-mir-181a-1, mmu-mir-181b-1, mmu-mir-182, mmu-mir-183, mmu-mir-1839, mmu-mir-1843a, mmu-mir-1843b, mmu-mir-185, mmu-mir-186, mmu-mir-188,
mmu-mir-1892, mmu-mir-1893, mmu-mir-1894, mmu-mir-1898, mmu-mir-1902, mmu-mir-1903, mmu-mir-191, mmu-mir-1927, mmu-mir-1929, mmu-mir-1930, mmu-mir-1931, mmu-mir-1933, mmu-mir-1934, mmu-mir-1936, mmu-mir-1938, mmu-mir-193a, mmu-mir-1942, mmu-mir-1943, mmu-mir-1947, mmu-mir-1948, mmu-mir-1949, mmu-mir-1950, mmu-mir-1951, mmu-mir-1955, mmu-mir-1957a,
mmu-mir-1958, mmu-mir-1960, mmu-mir-1964, mmu-mir-1966, mmu-mir-1967, mmu-mir-1981, mmu-mir-1982, mmu-mir-199a-2, mmu-mir-1b, mmu-mir-207, mmu-mir-210, mmu-mir-214, mmu-mir-219b, mmu-mir-219c, mmu-mir-21a, mmu-mir-22, mmu-mir-223, mmu-mir-23b, mmu-mir-24-1, mmu-mir-25, mmu-mir-26a-2, mmu-mir-26b, mmu-mir-27b, mmu-mir-2861, mmu-mir-28a,
mmu-mir-29a, mmu-mir-29b-1, mmu-mir-29b-2, mmu-mir-29c, mmu-mir-301a, mmu-mir-301b, mmu-mir-302a, mmu-mir-302b, mmu-mir-302c, mmu-mir-302d, mmu-mir-3058, mmu-mir-3060, mmu-mir-3061, mmu-mir-3062, mmu-mir-3064, mmu-mir-3066, mmu-mir-3068, mmu-mir-3069, mmu-mir-3075, mmu-mir-3076, mmu-mir-3077, mmu-mir-3082, mmu-mir-3084-1, mmu-mir-3084-2, mmu-mir-3087,
mmu-mir-3088, mmu-mir-3091, mmu-mir-3092, mmu-mir-3094, mmu-mir-3097, mmu-mir-3098, mmu-mir-30c-1, mmu-mir-30d, mmu-mir-30e, mmu-mir-31, mmu-mir-3101, mmu-mir-3103, mmu-mir-3108, mmu-mir-3112, mmu-mir-3113, mmu-mir-32, mmu-mir-320, mmu-mir-324, mmu-mir-326, mmu-mir-33, mmu-mir-331, mmu-mir-339, mmu-mir-340, mmu-mir-342, mmu-mir-343,
mmu-mir-345, mmu-mir-3473a, mmu-mir-3473d, mmu-mir-3473e, mmu-mir-3473f, mmu-mir-3473g, mmu-mir-3474, mmu-mir-350, mmu-mir-3535, mmu-mir-3569, mmu-mir-3572, mmu-mir-361, mmu-mir-3618, mmu-mir-362, mmu-mir-3620, mmu-mir-367, mmu-mir-378a, mmu-mir-3960, mmu-mir-3971, mmu-mir-423, mmu-mir-425, mmu-mir-449a, mmu-mir-449b, mmu-mir-449c, mmu-mir-466q,
mmu-mir-491, mmu-mir-500, mmu-mir-501, mmu-mir-5046, mmu-mir-505, mmu-mir-5098, mmu-mir-5100, mmu-mir-5101, mmu-mir-5103, mmu-mir-5106, mmu-mir-5107, mmu-mir-5113, mmu-mir-5114, mmu-mir-5116, mmu-mir-5120, mmu-mir-5121, mmu-mir-5122, mmu-mir-5123, mmu-mir-5125, mmu-mir-5128, mmu-mir-5130, mmu-mir-5131, mmu-mir-5132, mmu-mir-5133, mmu-mir-5134,
mmu-mir-532, mmu-mir-546, mmu-mir-5616, mmu-mir-5617, mmu-mir-5618, mmu-mir-5619, mmu-mir-5621, mmu-mir-5622, mmu-mir-5623, mmu-mir-5625, mmu-mir-5710, mmu-mir-6335, mmu-mir-6345, mmu-mir-6359, mmu-mir-6371, mmu-mir-6374, mmu-mir-6387, mmu-mir-6391, mmu-mir-6392, mmu-mir-6399, mmu-mir-6400, mmu-mir-6402, mmu-mir-6403, mmu-mir-6407, mmu-mir-6418,
mmu-mir-6516, mmu-mir-652, mmu-mir-6537, mmu-mir-6538, mmu-mir-6539, mmu-mir-6541, mmu-mir-664, mmu-mir-671, mmu-mir-6769b, mmu-mir-677, mmu-mir-678, mmu-mir-686, mmu-mir-687, mmu-mir-6896, mmu-mir-6897, mmu-mir-6898, mmu-mir-6899, mmu-mir-6900, mmu-mir-6902, mmu-mir-6904, mmu-mir-6905, mmu-mir-6907, mmu-mir-6908, mmu-mir-6910, mmu-mir-6911,
mmu-mir-6912, mmu-mir-6913, mmu-mir-6914, mmu-mir-6915, mmu-mir-6916, mmu-mir-6918, mmu-mir-6919, mmu-mir-692-1, mmu-mir-692-2, mmu-mir-692-3, mmu-mir-6920, mmu-mir-6921, mmu-mir-6922, mmu-mir-6924, mmu-mir-6925, mmu-mir-6926, mmu-mir-6928, mmu-mir-6929, mmu-mir-693, mmu-mir-6930, mmu-mir-6931, mmu-mir-6932, mmu-mir-6933, mmu-mir-6934, mmu-mir-6935,
mmu-mir-6936, mmu-mir-6937, mmu-mir-6938, mmu-mir-6939, mmu-mir-6942, mmu-mir-6943, mmu-mir-6945, mmu-mir-6946, mmu-mir-6947, mmu-mir-6948, mmu-mir-6951, mmu-mir-6952, mmu-mir-6953, mmu-mir-6954, mmu-mir-6955, mmu-mir-6956, mmu-mir-6958, mmu-mir-6959, mmu-mir-6960, mmu-mir-6961, mmu-mir-6962, mmu-mir-6964, mmu-mir-6965, mmu-mir-6966, mmu-mir-6967-1,
mmu-mir-6967-2, mmu-mir-6968, mmu-mir-697, mmu-mir-6970, mmu-mir-6971, mmu-mir-6973a, mmu-mir-6975, mmu-mir-6976, mmu-mir-6977, mmu-mir-6978, mmu-mir-6979, mmu-mir-698, mmu-mir-6983, mmu-mir-6984, mmu-mir-6986, mmu-mir-6987, mmu-mir-6988, mmu-mir-6989, mmu-mir-6990, mmu-mir-6992, mmu-mir-6993, mmu-mir-6994, mmu-mir-6996, mmu-mir-6997, mmu-mir-6998,
mmu-mir-6999, mmu-mir-700, mmu-mir-7001, mmu-mir-7002, mmu-mir-7003, mmu-mir-7004, mmu-mir-7006, mmu-mir-7008, mmu-mir-7009, mmu-mir-701, mmu-mir-7012, mmu-mir-7013, mmu-mir-7015, mmu-mir-7016, mmu-mir-7017, mmu-mir-7018, mmu-mir-7019, mmu-mir-702, mmu-mir-7020, mmu-mir-7021, mmu-mir-7022, mmu-mir-7023, mmu-mir-7024, mmu-mir-7026, mmu-mir-7027,
mmu-mir-7028, mmu-mir-7029, mmu-mir-7030, mmu-mir-7031, mmu-mir-7032, mmu-mir-7033, mmu-mir-7034, mmu-mir-7036a, mmu-mir-7036b, mmu-mir-7037, mmu-mir-7038, mmu-mir-7039, mmu-mir-704, mmu-mir-7041, mmu-mir-7042, mmu-mir-7043, mmu-mir-7045, mmu-mir-7046, mmu-mir-7048, mmu-mir-7049, mmu-mir-705, mmu-mir-7050, mmu-mir-7051, mmu-mir-7052, mmu-mir-7053,
mmu-mir-7054, mmu-mir-7057, mmu-mir-7058, mmu-mir-7059, mmu-mir-706, mmu-mir-7060, mmu-mir-7061, mmu-mir-7063, mmu-mir-7064, mmu-mir-7065, mmu-mir-7067, mmu-mir-7068, mmu-mir-7069, mmu-mir-707, mmu-mir-7070, mmu-mir-7071, mmu-mir-7073, mmu-mir-7074, mmu-mir-7075, mmu-mir-7077, mmu-mir-7078, mmu-mir-7079, mmu-mir-7081, mmu-mir-7082, mmu-mir-7083,
mmu-mir-7084, mmu-mir-7086, mmu-mir-7087, mmu-mir-7089, mmu-mir-709, mmu-mir-7090, mmu-mir-7092, mmu-mir-7115, mmu-mir-7116, mmu-mir-7117, mmu-mir-7118, mmu-mir-7119, mmu-mir-719, mmu-mir-721, mmu-mir-7212, mmu-mir-7219, mmu-mir-7224, mmu-mir-7225, mmu-mir-7227, mmu-mir-7231, mmu-mir-7235, mmu-mir-7237, mmu-mir-7238, mmu-mir-744, mmu-mir-7578,
mmu-mir-760, mmu-mir-761, mmu-mir-7646, mmu-mir-7647, mmu-mir-7648, mmu-mir-7650, mmu-mir-7651, mmu-mir-7652, mmu-mir-7654, mmu-mir-7655, mmu-mir-7657, mmu-mir-7658, mmu-mir-7659, mmu-mir-7660, mmu-mir-7661, mmu-mir-7663, mmu-mir-7664, mmu-mir-7665, mmu-mir-7666, mmu-mir-7667, mmu-mir-7668, mmu-mir-7669, mmu-mir-7670, mmu-mir-7672, mmu-mir-7673,
mmu-mir-7674, mmu-mir-7675, mmu-mir-7676-1, mmu-mir-7676-2, mmu-mir-7677, mmu-mir-7682, mmu-mir-7683, mmu-mir-7687, mmu-mir-7a-1, mmu-mir-8092, mmu-mir-8093, mmu-mir-8094, mmu-mir-8095, mmu-mir-8097, mmu-mir-8098, mmu-mir-8101, mmu-mir-8102, mmu-mir-8103, mmu-mir-8104, mmu-mir-8106, mmu-mir-8107, mmu-mir-8108, mmu-mir-8112, mmu-mir-8114, mmu-mir-8115,
mmu-mir-8118, mmu-mir-8119, mmu-mir-872, mmu-mir-874, mmu-mir-877, mmu-mir-93, mmu-mir-96, mmu-mir-9769, mmu-mir-98
